# Kidney Diseases

Organism: Homo sapiens
Source: Enrichr library PhenGenI Association 2021
Set type: genes mapped to variants associated with a trait
Resource: https://www.ncbi.nlm.nih.gov/gap/phegeni

Genes (33):
- ZNF516 (zinc finger protein 516)
- HORMAD2 (HORMA domain containing 2)
- NXT1 (nuclear transport factor 2 like export factor 1)
- EGLN3P1 (egl-9 family hypoxia-inducible factor 3 pseudogene 1)
- HLA-DQA2 (major histocompatibility complex, class II, DQ alpha 2)
- CLCN3P1 (chloride voltage-gated channel 3 pseudogene 1)
- MIR4300 (microRNA 4300)
- CRYBG1 (crystallin beta-gamma domain containing 1)
- TSBP1 (testis expressed basic protein 1)
- PARP6 (poly(ADP-ribose) polymerase family member 6)
- ELL2P2 (elongation factor for RNA polymerase II 2 pseudogene 2)
- ITPRID2 (ITPR interacting domain containing 2)
- PSMB8 (proteasome 20S subunit beta 8)
- ACSS3 (acyl-CoA synthetase short chain family member 3)
- HIBADH (3-hydroxyisobutyrate dehydrogenase)
- PTPRT (protein tyrosine phosphatase receptor type T)
- NEUROD1 (neuronal differentiation 1)
- R3HDM2P1 (R3H domain containing 2 pseudogene 1)
- RYR2 (ryanodine receptor 2)
- COMMD5 (COMM domain containing 5)
- RPS28P7 (ribosomal protein S28 pseudogene 7)
- NT5C3AP1 (NT5C3A pseudogene 1)
- RNA5SP478 (RNA, 5S ribosomal pseudogene 478)
- SLC15A5 (solute carrier family 15 member 5)
- MYBL1 (MYB proto-oncogene like 1)
- RPSAP35 (ribosomal protein SA pseudogene 35)
- BMP2K (BMP2 inducible kinase)
- MTCO3P1 (MT-CO3 pseudogene 1)
- ZNF250 (zinc finger protein 250)
- SMIM21 (small integral membrane protein 21)
- VXN (vexin)
- LDHAP4 (lactate dehydrogenase A pseudogene 4)
- CFH (complement factor H)
